Organism: Caenorhabditis elegans
Source: WormBase anatomy annotations

Genes expressed here (6):
- ten-1 (EGF-like domain-containing protein;Teneurin-1;Tox-GHH domain-containing protein): WBPaper00025239
- elt-6 (Transcription factor elt-6): WBPaper00004833
- nhr-2 (Nuclear hormone receptor family member nhr-2): WBPaper00040986 | uncertain, WBPaper00002779
- hcp-3 (Histone H3-like centromeric protein hcp-3): uncertain, WBPaper00005281
- egl-18 (Putative transcription factor egl-18): WBPaper00004833
- ceh-13 (Homeobox protein ceh-13): WBPaper00002941; WBPaper00003508

Genes expressed here: WBPaper00040986 (13):
aptf-4 B0310.2 F38C2.7 his-72 hlh-26 hmg-11 lsy-27 nhr-25 pes-1 ref-1 sdz-38 sea-1 tbx-11

Structure: ABplapp
embryonic cell
Identifier: WBbt:0005936
Parent terms: is a embryonic cell
